Organism: Xenopus tropicalis
Source: Gene Ontology annotations
Aspect: molecular function
Evidence codes: ISS sequence or structural similarity

Genes annotated directly (1):
- atat1 (alpha tubulin acetyltransferase 1): enables, ISS

GO term: L-lysine N6-acetyltransferase activity, acting on acetyl phosphate as donor
Catalysis of the reaction: acetyl phosphate + L-lysine = phosphate + N6-acetyl-L-lysine.
Identifier: GO:0004468
Synonyms: lysine acetyltransferase activity; lysine N-acetyltransferase activity, acting on acetyl phosphate as donor
Parent terms: is a L-amino-acid N-acetyltransferase activity
